Organism: Mus musculus
Source: MSigDB 2026.2.Mm, GO biological process

Members (349):
Evpl, Ltb, Snai1, Trp63, Dsp, Zfp36l1, Sharpin, Notch1, Stfa1, Krt7, Tfap2b, Ift27, Ivl, Wnt10b, Gprc5d, Cyp26b1, Sprr2d, Lats1, Slc24a5, Lgr5, Scel, Krt17, Fgfr2, Ptgs2, Alox12b,
Stfa2, Tnfrsf19, Wnt10a, Gli2, Abcb6, Cdh1, Krt9, Zfp750, Slc2a10, Krt1, Fras1, Psen1, Il17a, Ncor2, Runx3, Hdac2, Etv4, Col5a1, Stmn1, Stfa2l1, Sprr1b, Ovol2, Bloc1s6, Dsg1c, Itga3,
Itga6, Sox18, Tgm1, Msx2, Dsg4, Chuk, Sprr1a, Col6a1, Itga2, Ubn1, Lama5, Acer1, Krt28, Krt76, Eda, Foxq1, Rela, Krtap6-5, Tmprss11f, Cstdc6, Krt75, Krt86, Casp3, Fa2h, Krt2,
Cldn4, Ap3b1, Ovol1, Ryr1, Krt73, Med1, Ptges3, Itgb4, Vps33b, Naglu, Zfp36, Grhl2, Foxe1, Ugcg, Dlx3, Fgf10, Txnip, Grhl1, Trps1, Alox12, Dbi, Fuz, Krt16, Mafb, Dmkn,
Krt79, Sprr2i, Krt78, Vdr, Col5a2, Bcr, Cbx7, Ncor1, Csta1, Asprv1, Col3a1, Gpr89, Tsg101, Dsg1b, Comp, Krt27, Il18, Tnfsf13b, Cyp27b1, Cstdc4, Madcam1, Edaradd, Alx4, Pou2f3, Tnf,
Sprr2f, Col1a2, Gnas, Casp14, Ptgs1, Inhba, Map2k1, Cdsn, Plec, Nfkbiz, Stard7, Tradd, Slc39a2, Krt85, Slitrk5, St14, Gak, Hoxa7, Zmpste24, Intu, Tcf7l2, Pum2, Srf, Tmprss13, Flg,
Lgr4, Sprr2e, Clic4, Apcdd1, Krt6a, Pnpla1, Aloxe3, Dact2, Apc, Krt82, Cdkn2a, Stk4, Krt87, Igfbp5, Psen2, Bcl2, Klf4, Fbn1, Ift74, Ppp3ca, Jup, Cldn13, Sox9, Krtap6-3, Celsr1,
Prkch, Wdr48, Lrp4, Krt36, Rock2, Ptch2, Krt80, Dsg1a, Tfap2a, Abca12, Zdhhc21, Dicer1, Srsf6, Enpp1, Lats2, Krt72, Ercc2, Gata6, Krt83, Scd1, Ext1, Vangl2, Pias4, Egfr, Ldb1,
Ldb2, Krt15, Fzd3, Atp8a2, Hpse, Opn3, Pdgfa, Krt81, Errfi1, Cdh11, Dsc1, Erbin, Krtap6-2, Itgb6, Slc39a7, Tmem79, Myo5a, Loricrin, Sfn, Irf6, Sav1, Fam210b, Tgm3, Stfa3, Nsdhl,
Runx1, Tfap2c, Nom1, Krt84, Nsun2, Slc27a4, Cers3, Adamts2, Smarca4, Sgpp1, Alox8, Kdf1, Ncoa3, Yap1, Fermt1, Sprr2h, Pkp3, Tgfb2, Gorab, Smo, Macroh2a1, Pou3f1, Acvr1b, Pkd1, Krt5,
Cysrt1, Grhl3, Hdac1, Hoxc13, Atp7a, Epha2, Gsdma3, Cdh3, Gm5478, Pkp1, Sos1, Sox21, Arrdc3, Krt10, Csta2, Tcf7l1, Csta3, Rhbdf2, Pla2g10, Pikfyve, Lsr, Krt4, Dhcr24, Foxi3, Asah1,
Ash1l, Gal, Hrnr, Ift22, Fzd6, Shh, Krtap21-1, Lamc1, Krt90, Ngfr, Lhx2, Krt6b, Ahdc1, Fosl2, Krt25, Dll1, Cstdc5, Pax6, Foxn1, Kprp, Rbpj, Flnb, Extl3, Nf1, Trpc4ap,
Macroh2a2, Ctsl, Krt14, Elovl1, Bcl11b, Cldn1, Numa1, Palld, Tssk1, Hdac3, Ctnnb1, Wnt16, Ovol3, Fst, Ripk4, Fgf7, Psap, Myd88, Exph5, Cdkn1a, Cd109, Edar, Dkk1, Anxa1, Sprr2b,
Mysm1, Reg3g, Dnase1l2, Foxc1, Traf3ip2, Reg3a, Gba1, Wnt5a, Sostdc1, Krt71, Cops3, Col1a1, Flg2, Smad4, Cfap100, Dkk4, Sufu, Il1a, Rock1, Met, Sprr2k, Sprr5, Shoc2, Krt77

Set: GOBP_SKIN_DEVELOPMENT
skin development
Exact source: GO:0043588
